# Interleukin-12 family signaling

Organism: Homo sapiens
Source: miEAA, miRPathDB Reactome mature

microRNAs (32):
- hsa-miR-206
- hsa-miR-129-1-3p
- hsa-miR-378h
- hsa-miR-378f
- hsa-miR-23b-3p
- hsa-miR-642b-5p
- hsa-miR-323a-3p
- hsa-miR-378b
- hsa-miR-378i
- hsa-miR-378d
- hsa-miR-4804-3p
- hsa-miR-651-3p
- hsa-miR-1-3p
- hsa-miR-15b-5p
- hsa-miR-16-5p
- hsa-miR-224-5p
- hsa-miR-378e
- hsa-miR-133a-3p
- hsa-miR-30c-5p
- hsa-miR-5004-3p
- hsa-miR-4638-3p
- hsa-miR-200a-3p
- hsa-miR-668-3p
- hsa-miR-615-3p
- hsa-miR-23c
- hsa-miR-378a-3p
- hsa-miR-223-3p
- hsa-miR-3914
- hsa-miR-130a-5p
- hsa-miR-23a-3p
- hsa-miR-4720-3p
- hsa-miR-21-3p
